GO term: ubiquinone biosynthetic process
Species: Nakaseomyces glabratus CBS 138
Database: Gene Ontology annotations
Description: The chemical reactions and pathways resulting in the formation of ubiquinone, a lipid-soluble electron-transporting coenzyme.
Identifier: GO:0006744
Synonyms: coenzyme Q biosynthesis; coenzyme Q biosynthetic process; ubiquinone anabolism; ubiquinone biosynthesis; ubiquinone formation; ubiquinone synthesis
Parent terms: is a ubiquinone metabolic process; is a quinone biosynthetic process
Aspect: biological process
Evidence codes: IEA electronic annotation

Genes annotated directly: acts upstream of or within, IEA (4):
- CAGL0F08239g
- CAGL0I00638g
- CAGL0F07172g
- CAGL0G03201g
